Gene set: Copper-Overload Cirrhosis
Species: Homo sapiens
Database: Harmonizome dataset DisGeNET Gene-Disease Associations
Link: https://www.disgenet.org/browser/0/1/0/C1876165
Set type: disease
Association: gene-disease associations curated from genetic association studies
Measurement: genetic association by data aggregation from genome-wide association and other genetic association studies

Genes (11):
MET, ACTA2, KRT19, KRT7, SMAD2, STAT3, TGFB1, CASP3, MKI67, COMMD1, HGF
